YD-8
Homo sapiens, Enrichr library DepMap WG CRISPR Screens Broad CellLines 2019

Set type: genes whose CRISPR knockout reduces the fitness of a cancer cell line
Resource: https://depmap.org/

Genes (468):
BRD2 OGFOD1 ASB6 DPH5 BORCS5 NDST1 TRIM48 GTSE1 SMARCA5 ARHGEF7 NCOA4 COX6A1 JMJD1C USE1 TRIO C19orf25 VCL MTX2 TUBD1 SETD5 SLC10A7 MEPE TROAP MRM2 IMPDH1
MRPL23 BRMS1 MRPS28 YAP1 UQCC2 MRPL48 BRD8 DET1 HS6ST1 WDR59 RELA EPC2 CFAP144 RPL22L1 CTNNA3 PXN ACSL3 ALG6 NRBF2 FGFR1 ZNRD2 UBE2C TM2D1 BLTP2 B3GAT3
FLII RNF103 DNAJC13 ANKRD11 MRPS2 SACK1H JUN EXTL3 PBLD ATP5PB KXD1 LINC02875 HS2ST1 GANAB POTEI VDAC1 CTDNEP1 SPTLC2 DPF2 ELAVL1 WDR83OS GEMIN2 TRIP6 XYLT2 PPFIA1
KLF16 CEP152 TNS3 NDUFB9 TUBA4A DYNC1LI2 PDS5A ADAR BAZ1B TAF12 CDK4 RBM33 GTF3C3 RAB10 GPAT2 CSTA VTI1B SUCO LIMS1 RRAGA NDUFS8 CEPT1 KNTC1 TMEM82 EPC1
LARP1 CRK NPIPB5 SPATA31A5 FAM162A COG7 TLCD3B ELOF1 BTF3 GOLGA8N PIGW FOSL1 C11orf68 MZF1 DLG5 CCDC51 ZDHHC22 RSU1 MRPL22 ERBB3 MRPL1 COP1 MEN1 PFDN4 GATB
KIFBP AP3B1 CYFIP1 KIF20B ASS1 ABCB10 STK11 YME1L1 UBIAD1 MRPS30 CAPS CYB5B TFAP2A DDX39B KIF18B PIK3CA ZFP69 FZR1 CEP55 HYI ZFP36L1 ARPC2 PTCD1 DPPA5 MIX23
RASSF4 ERBB2 MEMO1 NARS2 CNEP1R1 ELOVL1 CIT MAEA TAPT1 KIF20A MAPKAP1 GTPBP10 ANKS6 GGNBP2 DPM3 ATP2C1 POC1A ZACN MAP3K2 CTU1 RIC8A LCN10 ELMO2 IPO5 EFR3A
GTF2H2 ERP44 PTAR1 ESPN MRPL51 TEAD1 APC COG5 MOGS ZNF169 APOC1 RHOA TBL1XR1 H2BC15 SNRPB2 TMEM167A TEAD4 BET1 MRPL58 SUDS3 SMIM7 HCRTR1 SAFB GOLGA6L6 CAMLG
PIGV POLG DCPS CZIB TRAF2 ACACA P3H1 GAPT AHSA1 GPBP1 DDN PCSK9 DPY30 WASHC5 HTT ARID5B WDR6 KIF22 TOMM70 TXNDC9 HACD2 HNRNPCL1 OPA1 LTBP3 EIF4E2
MRPL30 ZNF691 DPPA3 DERL1 UXS1 ADAM11 TYW1B VPS45 DNMT1 USP19 C1orf50 PLEKHN1 CSK EXT1 CNIH2 ARF3 DPPA2 REXO2 SLMAP RHEB TM2D3 GOLGB1 SLC2A1 ELP4 FOXL2
ADAT3 DIPK1A DTX2 CHLSN GPI SLC4A5 ACOT12 KIF15 SMARCA4 B4GALT7 PPME1 ATP5F1A EEF1E1 TRNAU1AP NSUN4 LAMTOR1 H2BC3 INO80B LENG1 BRAT1 CLCC1 CCP110 PTPRF ABI1 VPS52
STT3A POLR1G PLK2 DOLPP1 IDH3A MEAF6 CCDC6 KHSRP NUDT13 DROSHA ZC3HC1 ZNF335 SETD9 SPDYE1 LURAP1 FST POLQ CTTN MEX3A TVP23C RRAGC UBE4B ARMH1 SLC39A9 PIGH
RBM34 NDST2 COIL DYRK1A RPUSD4 SEMA5B VPS26A RMND5A ATPAF2 PEF1 PABIR1 MIER3 SLC25A28 ZNF684 CCDC30 LSM10 USH1G SMG8 HSPA8 TRIT1 PEX1 LIN54 EHBP1L1 H2AC7 RAB3C
NPIPA5 PRKCSH CS PAPOLA ATP5MG NEMF CRIPT GATAD2A VPS36 EAF2 TMEM208 ALG8 CEP68 PCNX3 ITGB5 ALG9 ERMAP TSSK3 SGPL1 PDE12 UBALD1 ILK TEAD3 ARID2 RER1
DNAJB12 F2R SAP130 KLF7 TSC22D2 CLDN19 NCOR1 EIF4EBP2 HERC4 CUL7 BCL6 C16orf86 SSB ARMC6 GLRX3 METTL23 FADD ATXN7L3 MTERF4 B3GALT6 DPH2 SEPTIN9 SYNPO2L WWTR1 GADD45GIP1
CFAP57 TUBB4B CRAMP1 KDSR ITGB1 TRUB2 FIS1 WDR83 SOCS3 ITGAV UVRAG PRAMEF5 OST4 ACTR3 NDUFS4 AIP MRPL47 PEX6 SCYL1 ACTG1 TRIB1 SLC25A25 FGFR1OP2 LRRC1 VAC14
EIPR1 AAAS LEMD2 RAB1B DERL2 NEUROG3 KMT2D ARID3A MAD2L1BP TM2D2 SSR2 IHO1 MRPL44 FAM20B WDR5B COG6 EAPP LPCAT3 ASH2L MRPL37 H3-5 MGAT1 PDCL CDH2 UBE2S
VPS72 EXT2 NME6 MACROH2A2 DPH1 STT3B PKN2 CTNND1 PPP6R3 TRMT10C H3C11 ODR4 RBM18 H1-4 TRIM49C ABT1 NAGLU MAP3K11 HAX1 PDCD6IP MRPL24 MTERF3 ARF1 DPM1 TMEM165
CYP4F11 SLC35B2 CSH2 UFSP2 MRPL46 SPTSSA ACLY RSAD1 DDX28 AUP1 MCRS1 DNAJA1 ZNF622 VPS54 SYVN1 SLIRP ASPM EED
